# Retinal Detachment

Organism: Homo sapiens
Source: Comparative Toxicogenomics Database

Marker or mechanism genes (9):
- HP (haptoglobin): PMID 16597321
- CASP3 (caspase 3): PMID 18497877
- CRB1 (crumbs cell polarity complex component 1): PMID 11389483
- APAF1 (apoptotic peptidase activating factor 1): PMID 18497877
- IFNA2 (interferon alpha 2): PMID 15951019, 20177954
- AIFM1 (apoptosis inducing factor mitochondria associated 1): PMID 18497877
- CASP9 (caspase 9): PMID 18497877
- COL2A1 (collagen type II alpha 1 chain): PMID 8317498
- PRKCQ (protein kinase C theta): PMID 26978024

Identifier: MESH:D012163
